Organism: Homo sapiens
Source: Harmonizome dataset Pathway Commons Protein-Protein Interactions
Set type: interacting protein
Association: protein-protein associations from low-throughput or high-throughput protein-protein interaction data
Measurement: association by data aggregation

Genes (1123):
AKAP8L, GNB1, RBBP7, ZWILCH, YY1, RPS14, PPM1B, IRF7, DOCK5, EIF5B, CSNK2A2, ZFR, VPS4A, TGFBRAP1, TFCP2, RGS3, FGD4, ARHGEF26, ANKFY1, CBX8, RAB1B, HIP1, TLN2, INSR, DYNC1I2,
SNX7, CDIPT, RAB34, RAB10, ANXA4, ERLIN1, RPL4, VPS18, ARL6IP1, CBX1, EIF2D, EPB41L2, OSBPL11, STARD7, SKIL, DYNC1LI1, SNX4, OLIG1, SSBP3, RAB3GAP1, RPL30, PAXBP1, FOS, PAK1, CBFA2T2,
ACVR1B, SEPTIN2, RABAC1, C1orf116, SH3GLB1, CTSA, BCAP29, INHBA, SIN3A, RABEP1, ATP6V0D1, SCAMP3, ARL1, TLL1, HSPA8, ARL15, EPS8, PRKAA1, GTF2IRD1, MVB12A, PITPNA, DIDO1, CIB1, TGFB2, NCOR1,
KIF5B, DOCK1, RAB18, ADAM10, SYK, TAL1, CSNK1A1, LYL1, RAB33B, SMAD3, SSRP1, MCM2, ARL4D, YEATS4, BLOC1S5, IQGAP2, RHOT2, LRPAP1, PBDC1, MAPK3, DYNLRB1, TBC1D10B, KIF20B, CCDC50, NAP1L1,
OS9, PEX19, CDC42BPB, ROCK1, ERGIC3, NEDD4L, SCP2, MAP2K3, ZEB2, HNF4A, MAPKAPK2, DCUN1D1, CDK8, SEC61A1, MTCH1, RHOG, CPNE1, ATXN2L, NF1, AP1S1, AKT1, STX4, NEK9, ZNF106, SSBP4,
RHOT1, DIAPH1, CPLX1, TELO2, AFDN, PBRM1, GPC1, STX3, DCTN3, COPB1, NIBAN2, BNIP1, RACK1, CKAP5, VPS33B, ITGB4, HUWE1, CDK4, COPG1, PRKAR1A, SGK3, SEMA6A, CASK, TM9SF1, GLI3,
SH3BP1, SCAMP2, RAN, DYNLL1, TSG101, CDK9, RHOBTB1, PIN1, NAPA, NEDD1, AP2B1, MAPRE1, ARHGEF10L, CCNT1, ERCC3, RAB13, FLNB, ESR2, CDC5L, ERLIN2, RABL2A, ARF6, DYNC1I1, YTHDF2, TGFBR1,
SMAD7, STARD10, WDFY1, RAB8A, HIP1R, NUP50, WASH2P, MECOM, SMC2, NUAK2, SPTBN1, CNN2, EXPH5, RIF1, PLIN3, CDC23, CUL5, KIF2A, STX16, YIF1A, IL1RAP, COG5, YKT6, FOXO3, S100A1,
SEPTIN10, ACVR2A, BTBD2, RASL12, SNW1, MEF2A, RASL11A, EPHB2, AHNAK, PSG9, GTPBP1, MED24, CPNE3, RGCC, TGFB3, SKOR2, DGKK, BAZ2A, RUNX1, SH2D2A, TCF12, TOM1, ELAC2, HOOK2, OTUB1,
SMARCC2, SNIP1, NHERF2, EEF1A1, TGIF1, CHMP5, PPM1A, TFRC, VPS25, USP8, VRK1, SENP2, RPS3A, TBC1D15, STARD5, NAGK, TJP1, GNAI1, GFAP, TLN1, FIG4, RPS6KA1, GDNF, MAP2K4, SEC23A,
CTNNB1, STX5, RHOD, PRAF2, SIN3B, TAOK3, SDF4, HSPD1, KNTC1, BUB3, PPP5C, PKN2, BMPR1A, PIK3R4, DOCK9, FGD3, BMP7, RBL1, WLS, RBX1, RHOJ, GDF15, TCP1, GOLIM4, OSBPL10,
EPS8L2, DNAJC7, TNK1, EXOC4, SEPTIN11, DYNC1LI2, DVL1, MAPK7, RALB, ANAPC10, STEAP3, SYT1, DLX4, NF2, ADRM1, MAP2K2, TPX2, ANXA11, PIK3C2B, DNM2, RAB6A, PSPC1, USH1C, ARID1B, HDAC3,
BLOC1S4, URGCP, SCFD1, GOSR2, TRAPPC5, HGS, DNMBP, STAT5B, SELENBP1, PDS5A, GSC, SMAD4, RUNX1T1, LIN7C, NSMCE3, DCAF7, CAMK2D, DHX8, STAMBPL1, ITCH, IRAK2, CHMP1B, RAB43, PJA1, DOCK8,
DYRK1A, ARID1A, SLC25A6, LMO7, SNAPIN, TPT1, MEF2C, PPP1R9B, ARL5A, RAPGEF4, GPRC5A, INHBB, GDF3, ATP6V1B2, BMP15, SH3GLB2, SNX9, STAM, GNAI2, XPO7, CLTC, GNAQ, MAPK13, TSPYL2, E2F4,
U2AF2, ANXA2, SACK1G, HSPA4, DTNBP1, SRI, DNAJB5, HECTD3, CHD3, LAMP1, SEC31A, NEDD4, RAB5A, CLPB, FOXG1, HDAC2, SMAD5, BAZ1B, LAMP2, ANAPC2, BRCA2, RAB19, VAMP7, MOB1B, ARAF,
LYN, RMND1, MAPK8IP3, EIF4A2, SF3B2, ILKAP, ECSIT, ANKRD11, REPS1, LGR5, PPT1, COPB2, WASHC5, CANX, PLEKHF2, BMP4, EXOC8, ACAP2, PRKDC, ZWINT, ATP6V1D, IFT57, HOXA9, PRKAB1, PPP2R2B,
GOLGA7, PREX2, EXOC2, RPS27A, HTT, SMARCA4, CDC42SE2, NRBP1, EIF3D, VPS52, ASAH1, SNX6, TNNT1, BLTP1, NSF, STX18, PGAM5, COMMD3, CCDC25, NOTCH4, SMARCE1, GDF10, UHMK1, SNX5, ACSF2,
MYO18A, ANXA7, TBC1D9B, SOD1, RAB20, CRIPTO, EIF2B4, WASF2, SNPH, PHLDA2, HOOK1, NKIRAS2, SEPTIN14, RHEB, UBC, TGFBR2, PPP1CB, SEPTIN7, EXOC3, PIAS4, ACVRL1, ANXA9, NEFM, MYOF, STK39,
SPECC1L, LHX9, ZFYVE9, ESR1, NUP153, PPP2R1A, HSPA1B, HOXA13, RAB2A, BCAP31, PIK3R1, LRCH4, MYO6, TTI1, STAG1, WASL, SSBP2, ANTXR2, LDB1, PHB1, TUBA1B, ATG7, FHL1, UCHL3, AP2A2,
SORBS1, SH2D3A, PDCD6IP, PHLDA3, RAB9A, AGK, KLC1, DNM1L, AP1B1, ATG5, SRSF11, ERBB3, TTC19, ARFRP1, ATP6V1A, PIAS3, TSC2, PSAP, CBFA2T3, PARD3, TPR, KPNB1, ZFYVE1, SMAD1, CHD4,
RPS6KA3, CDC40, SEC61G, PRKAR2A, VAPA, ARFGEF2, USP9X, MAP3K1, CFC1, BMP5, RNF111, ZW10, CTNND1, SNX17, MBD3, SYNJ2BP, SIK3, SNX3, OSBP, LMO2, PPP2CA, TCF4, ARF4, VPS26A, CPSF7,
VAV2, HLA-C, MYC, VAC14, CENPV, RAB1A, IRF9, USP7, ARHGEF2, SCFD2, GOPC, ACOT11, GLYR1, TGFB1, WASHC2A, PRKCD, ATP5ME, GDF11, RBBP4, RABL3, KAT2B, CTDSPL, RAC1, EP300, ARHGAP18,
CAMK2B, RRAS, RAB35, TAOK1, HAUS1, TDP1, JUN, RASD2, WRNIP1, RAB23, LCK, KHDRBS1, GOLT1B, ABTB1, RAB17, TRAPPC4, ARL2, EXOC5, BLOC1S1, WASHC4, CHEK1, CHUK, BRCA1, RSU1, PLEC,
ABI1, STX7, EPHB6, JAK1, USP15, STAT1, CHP1, SNX27, PTK2B, PIK3CA, COPS5, ACVR2B, MYOCD, STRAP, CALR, UBA52, TOP1, TRIM62, TRIM28, SAP30, GOSR1, ARHGEF7, PAXIP1, RANBP9, TNFAIP8,
PDS5B, SNTB2, NUDC, GDF9, POU2AF1, RSF1, GRK2, ARCN1, EGFR, DGKA, ATAD3B, BIN1, IQGAP1, ANXA1, TNRC6B, XPOT, PHB2, CDC42BPG, IPCEF1, RAB7A, PAPOLA, RPS6KA5, EPB41L5, KLC4, GBF1,
FBN2, TAP2, FNBP1L, GNAS, ATP6V0C, IRF3, HCFC1, NAPG, ELMO3, VAMP3, PACSIN2, ANAPC7, GIGYF2, ARFGAP3, PLEKHA5, DENND2B, PLEK2, SWAP70, RHEBL1, SUPT16H, DCAF6, PPP1CA, MAPK1, PLEKHH1, CSNK1D,
PTPN9, EIF2B2, SEL1L, MAPK8, HMGN3, WDFY3, PLA2G4A, SCAMP4, YAF2, TXLNG, ACVR1C, CCNC, TMED10, PLS1, SACM1L, SYNE2, RALA, SCARB2, GSK3B, CAD, ANK3, MAPKAPK3, CAB39, SMARCC1, NEK6,
GADD45GIP1, IRS1, CAMK2G, C22orf46P, STXBP2, ZMYND11, TGM2, FHL2, TUBGCP2, SKP1, PLA2G4B, ZEB1, WWP2, ARAP3, KAT2A, ATR, PML, INHBE, UBR5, CYP11A1, EPHA2, SNX12, CDC42, NRAS, FBXO3,
RAP1A, SMURF1, MAPK14, RUNX2, USE1, PARD3B, APPL2, GDF5, ST13, NCOA3, MCF2L, FLOT1, PSEN1, SKI, TBC1D4, ITPK1, GFM2, CUX1, CALM1, PCID2, TRRAP, CBX3, DPP10, RPS6KA4, CNPY3,
TMED1, NAAA, FAM161B, SEPTIN9, SLC25A12, ANXA3, SEPTIN8, STOML2, ERGIC2, VPS51, BPTF, AKT1S1, TP53, SNX1, AP1G1, SMAD6, PTK2, SNX2, MSTN, RAB3GAP2, CLTA, PDZD8, ACTN4, PDCD4, GRIP1,
CHMP1A, TOB1, ARL8A, SMURF2, PSMD11, STAMBP, DUSP3, RB1, BMP6, TUBA4A, RAB5C, UBE2D1, NUP214, VPS36, BCCIP, TERF1, AP3S1, RUNX3, VAPB, CFL1, PMF1, RAB21, ELAVL1, TJP2, AP2A1,
FRMPD3, KLF5, ATP1A1, ING2, BLOC1S2, HAUS3, RANBP6, ACTL6A, RUFY1, SNX8, SFT2D3, CCT6A, ILK, RUVBL1, SRSF5, MAPK9, AMHR2, ASPSCR1, EIF3L, RANBP17, AP1M2, MOSPD2, EID2, SH3GL2, TP63,
PLEKHA2, BMP8B, ARHGAP17, LRCH1, VPS11, ARAP1, TRIM33, CITED2, PPP2R2A, DYNC1H1, GDF1, PTPN1, RAP2B, SNAP23, EXOC1, ATP6V1C2, GRIPAP1, ANXA6, CISD2, VPS45, PPP4R3A, ETV4, ARHGAP35, CAMK2A, DGKQ,
S100A4, DAB2, SMC3, SNAP29, CTDSP2, MYO7B, STX17, MARK2, RIC8A, FKBP1A, LEF1, RIT1, CLN5, GRTP1, SP1, SPC25, IQGAP3, RARB, SMC4, UHRF1, ZFPL1, USO1, STAT5A, BET1, CADPS2,
BAZ1A, EXOC6, DOP1B, ATP1B1, MON2, RTN3, DDX1, PPP2R1B, ATP6V1H, ZNHIT6, KIFC1, SOX9, SQOR, CHMP2A, SURF6, PITPNB, UNC93B1, UCHL5, ATP6V1C1, SNF8, PTP4A1, CITED1, ARF1, EPS8L3, LANCL1,
TLL2, AP3B1, PCYOX1, HOXD13, TCEAL6, KPNA2, DNAJA2, BAIAP2, SAR1A, VPS28, CISH, MVP, RHOF, SCAMP1, PTPN6, NODAL, NEU1, COPZ1, TRAPPC3, FOXH1, TAP1, ARHGAP1, DDX3Y, CHD8, LEFTY1,
PTMS, RANBP3, ULK3, FERMT1, GDF2, MED6, GALC, BMP10, FHL3, TXLNA, KIF1A, EHD4, RAB5B, VTA1, TAF3, SAP18, STAT3, SUPT6H, CHGB, PDCD6, KIF11, CCND1, LRBA, RPL3, OSBPL3,
DOCK6, BMP8A, POLR3D, SNX13, GTF2I, VPS39, CLCN7, ABR, RXRA, TRIM35, BMP1, SMC1A, MAP1S, VPS16, SFT2D2, ARHGEF1, AP3D1, BEX3, ERGIC1, ARHGAP8, NFYC, PABPC1, TP53BP2, NEDD9, ESF1,
KDM6B, RANGAP1, TSC1, PICK1, ARFGEF1, SHB, PRKAG1, DCTN2, MYH9, MFN2, BMP2, CDK1, ZNF8, SNX15, GOLPH3, SMARCA5, RRAS2, NCOA6, GDF6, ATF3, VPS33A, AXIN1, CLASP2, PAPPA, MTMR4,
LAMA5, NAGLU, BMP3, KLC2, RIMS1, STXBP3, COPE, GAA, BMPR2, SEC22B, UBE2D3, PSMD8, KIF4A, RAP1GDS1, PPP1R7, GNAI3, ANP32B, ATG3, CAV1, GM2A, VTI1A, STX12, RAB14, TBC1D17, SLC25A33,
MYO5A, EIF2B5, MAD2L1, VPS29, PCTP, CACYBP, SIGMAR1, SHD, AIDA, PRDM16, STK38, SNX14, CDK11A, ERBIN, RACGAP1, OSBPL8, ATP6V1E1, FLII, AP2M1, WWP1, VAMP8, LEMD3, PPP2R2D, PPARG, SNRNP70,
DRAP1, RNPC3, INHBC, CDK5, PLEKHA7, TBC1D1, ZNF41, PPAN, MKS1, ARL8B, VPS4B, SEC61B, HNRNPA3, HDAC1, LSG1, GATAD2B, VASP, CHMP6, RIN1, ANXA5, ANP32E, PITPNM1, LRP10, EHD1, IST1,
VPS35, ACVR1, GOLPH3L, VPS37B, DST, CREBBP, ATM, TP73, SLC30A9, RABL6, SLC25A3, NCAPG, GNA11, RINT1, ATP6V1G1, GBA1, HLA-B, VIPAS39, COG3, CTBP1, CDC27, XPO4, RNF123, OPA1, AP3M1,
HIPK2, CDK2, TEC, GDI2, LITAF, ERC1, EIF2B1, RAB38, TRIM24, NCSTN, MED15, HDAC8, SMARCA2, GAPVD1, RAB11B, OXSR1, GFER, SMAD9, PLEKHA1, SLC25A5, RAB25, EXOC7, COG4, LEFTY2, EIF2B3,
BLOC1S6, CDC16, STUB1, MTOR, SPART, LGMN, HAX1, CCNT2, GRB2, BMPR1B, CTDSP1, RHOA, RAB11FIP5, SCYL1, ARHGEF6, SQSTM1, PLEKHG3, GDF7, STAT6, SNRNP200, TAGLN2, LAMTOR3, RANBP1

Gene set: SMAD2
SMAD family member 2. The protein encoded by this gene belongs to the SMAD, a family of proteins similar to the gene products of the Drosophila gene 'mothers against decapentaplegic' (Mad) and the C. elegans gene Sma. SMAD proteins are signal transducers and transcriptional modulators that mediate multiple signaling pathways. This protein mediates the signal of the transforming growth factor (TGF)-beta, and thus regulates multiple cellular processes, such as cell proliferation, apoptosis, and differentiation. This protein is recruited to the TGF-beta receptors through its interaction with the SMAD anchor for receptor activation (SARA) protein. In response to TGF-beta signal, this protein is phosphorylated by the TGF-beta receptors. The phosphorylation induces the dissociation of this protein with SARA and the association with the family member SMAD4. The association with SMAD4 is important for the translocation of this protein into the nucleus, where it binds to target promoters and forms a transcription repressor complex with other cofactors. This protein can also be phosphorylated by activin type 1 receptor kinase, and mediates the signal from the activin. Alternatively spliced transcript variants have been observed for this gene. [provided by RefSeq, May 2012] (NCBI Entrez Gene Database, 4087)
Link: http://www.ncbi.nlm.nih.gov/gene/4087
